Organism: Homo sapiens
Source: Gene Ontology annotations
Aspect: biological process
Evidence codes: IBA biological aspect of ancestor; IDA direct assay; IEA electronic annotation; IMP mutant phenotype

Genes annotated directly (7):
- HRAS (HRas proto-oncogene, GTPase): involved in, IDA (occurs in glutamatergic synapse; occurs in hippocampal formation) PMID:12202034; IMP (occurs in glutamatergic synapse; occurs in hippocampal formation) PMID:12202034
- RAP1A (RAP1A, member of RAS oncogene family): involved in, IDA (occurs in glutamatergic synapse; occurs in hippocampal formation) PMID:12202034; IMP (occurs in glutamatergic synapse; occurs in hippocampal formation) PMID:12202034
- GPC6 (glypican 6): involved in, IBA
- NETO1 (neuropilin and tolloid like 1): involved in, IBA
- GPC4 (glypican 4): involved in, IBA
- IQSEC2 (IQ motif and Sec7 domain ArfGEF 2): involved in, IDA (occurs in Schaffer collateral - CA1 synapse) PMID:27009485; IMP (occurs in Schaffer collateral - CA1 synapse) PMID:27009485
- NETO2 (neuropilin and tolloid like 2): involved in, IBA; IEA

Genes annotated directly: involved in, IEA (11):
- GABARAP (GABA type A receptor-associated protein)
- DAG1 (dystroglycan 1)
- EPB41L3 (erythrocyte membrane protein band 4.1 like 3)
- TMEM108 (transmembrane protein 108)
- OLFM1 (olfactomedin 1)
- GHSR (growth hormone secretagogue receptor)
- TRAF6 (TNF receptor associated factor 6)
- MAP2K1 (mitogen-activated protein kinase kinase 1)
- ADAM10 (ADAM metallopeptidase domain 10)
- VPS26B (VPS26 retromer complex component B)
- OGT (O-linked N-acetylglucosamine (GlcNAc) transferase)

GO term: regulation of neurotransmitter receptor localization to postsynaptic specialization membrane
Any process that modulates the frequency, rate or extent of neurotransmitter receptor localization to postsynaptic specialization membrane.
Identifier: GO:0098696
Parent terms: is a regulation of biological quality; is a regulation of protein localization to synapse; is a regulation of receptor localization to synapse; is a regulation of protein localization to cell periphery; is a regulation of protein localization to membrane
Regulates: regulates neurotransmitter receptor localization to postsynaptic specialization membrane
